# hsa-miR-1321

Organism: Homo sapiens
Source: ENCORI (starBase), predicted sites supported by Argonaute CLIP-seq

Targets (2169):
AFMID, HYOU1, TNR, VPS72, RAP1A, SEC31A, POLD3, RBM25, AKT1S1, DUSP2, CANX, ZIC2, ARL4A, AP1M1, ARHGAP35, MAP1LC3B, ZNF589, MRPL49, PRRG1, HES2, MIGA2, TMEM101, SCN3B, CNOT12, RNF144B,
NRXN1, COL3A1, SERPINA1, RAB5IF, SLC8A1, RERE, TRAM2, B4GALT1, MLLT11, IDS, SKP1, BCORL1, APP, IGF2BP1, MSL1, TEAD1, TRAF4, ZNF444, SLMAP, RBM15B, TXNDC5, GRIN2D, GRAMD2B, SLC44A1, NISCH,
MARCHF3, SHCBP1, SORT1, LIMD2, HLA-DRB1, TEDC2, KPNA6, MCOLN1, CST3, EIF5A, AMPD3, MEX3D, CCN5, ST3GAL1, ARHGDIB, BACH1, G3BP1, SRPRA, RPS10-NUDT3, RFC1, VANGL1, ATP6V1C1, CAMTA2, CD2BP2, PMP22,
FLT1, ARHGEF6, RFK, ATP6V1A, BLOC1S5-TXNDC5, FGR, RBM33, PLEKHG1, GOT2, ATG13, HGH1, ZBTB39, SBK1, ENOX2, CCND2, TIMM10, CREB3L1, HMGN2, KLHDC4, DCP1A, CYB5B, MSX2, TGFBR2, ZYG11B, NFE2L1,
RFX1, CBX2, CEP170B, PPP1R26, DIAPH1, GRB2, SGSH, KCTD19, NIPSNAP1, PLAT, SLC25A37, GALNT16, SUPT4H1, CCNT1, MAFG, MYO5A, ATPAF1, CRTC2, MTCL2, HOXB13, ARL1, ONECUT3, CITED2, PCDHGB2, JADE2,
NREP, ZBED4, CDC42SE1, PTPN9, NDUFS7, GATAD2B, CREB5, CAPN1, FNDC3B, SAMD9L, SELENON, PIK3CD, ALG10B, CSDE1, ZMIZ2, HM13, BAX, CDC42EP1, DLGAP4, IFITM10, MLST8, CDK12, MYO9B, SUDS3, SEPTIN8,
PDPK1, NBL1, TET1, MXD4, CTSB, HIF3A, AC244197.3, ARF4, COMMD7, CGN, JUP, RNF215, HDAC5, PBXIP1, MAP1B, FOXD1, SNRNP70, SAPCD2, CCNF, GLB1, SALL2, PIM1, ZFHX3, TOMM40, SPRING1,
CAPZB, BAIAP2L1, TMEM167A, ARHGEF11, LTBR, RFFL, IGSF3, SMYD5, CREB3L2, SLC7A5, POLE, SAMD1, FOSL2, EI24, ERLIN1, PNPLA6, ZNF8, CD164, INPP5A, NRIP3, VEGFA, DRAM1, STC2, RAD1, TSPYL5,
SIPA1L1, POU2F2, IKZF2, KDM3A, SYN2, SLAMF7, SNX27, AC068580.4, S1PR1, TAB1, PAX9, CCL22, SIN3A, NUTF2, HMGCR, MEGF9, GTF2E2, SF1, ARMC5, AMOTL2, SYNPO, FAM171A1, ALG2, ARL5A, EHBP1,
KLHL9, AKAP1, ARHGDIA, DERPC, VCPIP1, PLA2G15, HMGA1, SDC3, MAPKAPK2, COL6A1, ELF3, PSKH1, PTAR1, TULP3, RAPH1, CNTN2, KHSRP, ZNF529, KIF5A, MTR, PLSCR3, PER1, SHANK3, WASF2, NUDT3,
IKBKB, SLC38A12, SMAD9, CAPN15, CCDC97, MPDU1, IGSF8, HPCAL1, UBN2, KDM2A, MBP, PRMT2IP, PPP2R1A, MMP2, SLC4A4, LEPROTL1, CUEDC1, GASK1B, KRAS, ASXL2, SCD, SCP2, ADRA2C, PLXNB2, PRDX5,
SRPRB, SURF4, CTNNBIP1, CYREN, AC020915.4, PLXNA2, MLLT1, MXD1, WIZ, MAP2K3, YTHDC2, CPA4, BCAT2, SCAMP2, DDX18, OTUD7B, SPTSSB, TNPO2, SNX33, YWHAG, SSBP3, UNKL, EPHB4, DCP2, AL031708.1,
SNRPB, CCNI, RIMS3, KMT2A, CCDC47, KIAA1671, ST13, ARHGAP23, PPP6C, NOTCH2, ACVR2A, CSNK1D, RGS4, NCOA3, CDK5RAP2, NUP50, TJAP1, UBE2G2, ASB1, NRF1, KMT2D, KRTCAP2, CFL2, SSBP2, AC007192.1,
TBC1D4, CEP170, SLC7A2, BAZ2A, ERO1A, PEDS1-UBE2V1, SEPTIN3, EFHD1, GDF11, SPTBN2, KCNJ10, PIK3IP1, SRCIN1, MAPK1IP1L, ARL8A, SYVN1, TMT1A, PTGES, CDC42BPB, DDAH1, CDS2, RBM14-RBM4, CENPM, TMOD3, NIBAN2,
NAV1, HNRNPC, STARD4, ZFX, TPGS2, RTKN, RAB11FIP3, SGTA, AC004687.2, ATP2B4, LSS, MRPL14, RGS3, TBC1D16, TTYH3, MGLL, HECTD3, IL10, ADARB1, NR1D2, LEMD3, BPNT2, PTMS, PCBD1, MBD3,
LYNX1, HPS4, NES, XPO4, PCIF1, SFXN1, EFHD2, AL391628.1, CREBZF, FADS2, ABCA2, PLPPR2, STAT3, EIF1AD, N4BP1, TMEM238, CBL, TGFB1I1, SNX8, NAA10, CCDC144A, MMRN2, ZDHHC7, LMNA, PRMT2,
ADAM19, HGS, SLC29A2, REXO1, IGDCC3, AP1G1, PAPOLA, CENPO, SOX6, TTC23, NEURL4, ALPP, TOM1L2, ARPC4, PRAG1, CHST14, PES1, ZDHHC9, SH3BGRL3, TSLIG2, LRP1, NR2C2, GOLM1, ECE1, PRKACA,
PAICS, DNAJC5, ETS2, SNX30, RAB10, MSI1, AC107871.1, KCTD10, LHFPL2, HIGD2A, NLGN2, OGDH, CABLES2, BCL9L, ZNF275, IGF1R, ITGA5, HSPB7, HOXA10, POPDC1, CENPV, EPB41L5, SAMHD1, CERK, NECAP2,
CCL7, KRT10, RGMB, DUSP16, CIZ1, SSU72, ZNF496, ATP13A2, TRABD, CYTH3, EAF1, BACE2, TOP1, DAG1, TRIM11, SMARCD1, IRS4, CWF19L1, ARL4D, BAK1, TEX261, DHDDS, RTL6, GPD2, CHORDC1,
RCHY1, CREBL2, MINK1, RANGAP1, MIMS1, PTP4A2, STARD7, AHSA1, UBE2H, NSMF, CLTB, RNF216, AR, AURKB, FBXW2, ABCB8, BIRC5, TTC1, HHIP, FOXK1, BARX2, OTUD3, ARF3, ENTPD5, REL,
AKR7A2, PEDS1, EDC4, PPP1CB, RAB15, PLA2G4F, TRAPPC10, PRMT6, DUSP5, MFHAS1, PAK1IP1, MATCAP1, UBE2L3, ATP1B2, IL1R1, ADISSP, TOR2A, ATP2A3, NR2F2, GAS2L1, RHOC, SLC44A2, SUN1, ECT2, LRCH4,
IGFBP4, RTN3, PAK2, NF2, ARFGEF2, FSTL3, SSH2, TMEM109, MDK, ZNF687, NRARP, CLN8, WDR7, NTMT1, MCL1, MYADM, VPS25, BARD1, PTTG1IP, GOSR1, TTC7A, NSD2, EIF4EBP2, KLF2, CD93,
PCDHGA6, VAPB, HDDC3, MAP2K7, TSPAN31, FBXL18, ZBTB34, KDM5B, CNOT7, CRYBG3, CLDN11, PDPR, EFHC1, EHD4, NHSL3, CDC73, PRLR, GADD45A, LRP10, CTDSPL2, TAOK1, C4orf46, GPC4, RAB11FIP5, NSL1,
PABIR2, MGAT1, CLEC11A, MED1, FAM222B, DHX40, AGRN, AKIRIN1, TMEM63A, GPATCH8, ANKRD11, MTMR12, SH3KBP1, PEX26, NUCB1, SRP54, PLEC, DSEL, HMGA2, PLEKHB2, IFI16, ZBTB24, SREBF2, IGF2BP2, SFN,
DCAF10, GPI, SLAMF6, RCC2, NFIB, SLC37A4, PLEK, TK1, SOX12, ADAMTSL1, PPP1R12B, CEP68, SEZ6L2, CHTF8, TAOK3, DPM2, TNFSF12, KCNIP2, HTT, DES, STK35, METTL21A, CRAMP1, MNT, PAQR8,
BCAP31, RAB11FIP2, SLC30A7, MLYCD, IER2, TFDP1, FEM1A, AURKA, ZC3H18, CCSAP, NAT14, AP000944.5, KLHL42, R3HDM2, PROSER1, LMNB2, SERTAD2, LPXN, ZBTB18, HSPA4, UBE2D1, ZDHHC3, MED8, ATF6, MBD6,
ANKRD52, HIC2, LYSMD1, UBR4, FSTL4, ADGRG1, NCOR2, MTURN, RCCD1, SOX13, TPM1, GOLM2, DNAJB12, TBL2, FJX1, ITPRIPL2, IL6R, GLUL, BICDL1, SDC2, FAM53B, HADHA, HNRNPUL1, TRNP1, C6orf89,
FOXP2, ELL, TNFAIP2, RBM47, UTP11, SLC25A39, ANKS1A, BTRC, SEC62, BBLN, PEF1, GTPBP2, MARCHF6, JOSD1, DDX17, EIF4EBP1, ARID1A, CELF2, EIF5AL1, TMEM138, TNFRSF18, THOC5, RAB7A, PCDHGC5, EPN2,
MSI2, RNF24, SET, TP53INP1, SUFU, PCDHGB7, TSLIG3A, CUX1, RUNX1, FOXO1, DAB2, PGAP6, ERLIN2, FBXO46, PSD3, SRC, NCLN, LRRC59, INSR, MTSS1, CSF1, AP1S1, HOXA9, ZNF384, MMGT1,
TSR2, MAPKAPK3, HSD17B12, TATDN2, PTPN11, G6PC3, PHAF1, SPECC1L, AIF1L, MCAM, B4GALT3, STX7, CDR2L, PLCXD1, CACUL1, HDGF, DUSP3, ZNF264, ADGRE5, ARMH3, SEMA7A, KDM5C, MSN, RUNX1T1, TRIM41,
TMBIM1, RAD23B, CADM3, RASSF5, SMARCC1, SLC7A11, SELENOI, TMEM41A, MAT2A, PCDHGC4, TIMP3, NUDCD3, RTL8A, SLC39A1, ARHGAP1, MLEC, SPTLC1, AC132217.2, MOB3A, SIK3, ADGRA2, DDX6, ZYX, CD320, ARPC2,
HS2ST1, RABGAP1, SH3PXD2A, NEMP1, C2CD2L, ENG, TANC2, MAPRE3, AGO1, EFTUD2, PUS7, MPP2, GSK3B, AHCY, STING1, FRMD6, HMMR, CHP1, AGAP2, GPCPD1, PCDHGB6, ITGA3, CLASP1, CLCN7, MMP14,
GSK3A, VWA5A, GNAQ, TNRC6A, KRT80, TPM3, MAPKAP1, SERP1, SEC14L1, PRPF19, PA2G4, PYCR1, CDCA7, APLN, SLC35A4, ADCY6, HNRNPF, MFGE8, PODXL, UNC13B, CALM2, YAP1, TPI1, CTDSP1, WASHC4,
AAK1, TBC1D24, KIF26B, LDB1, AFAP1, CLSTN1, OSBPL3, PRKCA, UBE2Q1, PALS1, UBA6, GINS1, ZKSCAN1, CPT1A, PNPO, HNRNPDL, CTSD, CDH13, POFUT1, FLRT2, UBE2I, POLR2M, GRN, AC012184.2, CD44,
STOX2, SLC43A3, IQSEC2, APPL2, CKAP4, IL17RD, STRN4, SFRP1, PCYT1A, PKDCC, TMEM121B, CD46, KRT222, CSNK1E, TCF25, RNF44, EIF4A3, KLK6, NPLOC4, PACS1, ATP11B, AEBP2, CEP55, RIGI, RRP1B,
ZMIZ1, PPIL4, COL1A1, RAVER1, ANKRD33B, NOVA2, RAB5C, ANKFY1, ZNF703, H2AX, ARFRP1, ERVK3-1, ZBTB2, RETREG2, SMCR8, FAM219A, GTF2F1, ESRRG, DBT, SGMS1, PPP1R16A, ERF, SYNJ2, PREB, GFOD1,
H1-0, SEPTIN7, MAML1, DTX4, AL353671.1, GNG4, GART, AC011511.4, TMEM256-PLSCR3, DOLPP1, ZDHHC1, ELF4, HIP1, PTGES2, RPN1, CAPZA1, TXNRD1, POU2AF1, PKD1, SOAT1, SESN2, BRMS1L, ZBTB4, FOXRED2, SEMA4G,
LMAN1, SLC6A17, RNF167, ATP2A2, IQSEC1, TMEM164, NEU3, SPATA2, NCAPH2, AC092143.1, PRKAR1A, AFF1, TAOK2, SYNGAP1, DNAAF10, OAS3, FZD7, PHF20, CDC42EP4, PREX1, NUP98, AP2M1, RNMT, HAND1, TIGAR,
RNF123, NCAM1, NLGN3, TTC21B, B3GLCT, TNS1, SSR1, CASP2, PCDHGA3, FKBP4, LIMK2, ATP6AP1, MIDN, DBN1, SLC25A40, CASC3, CD82, LRATD2, TBC1D20, NRGN, BSDC1, ARHGEF40, CNP, SNRNP25, APOL6,
MARS2, ZMYM3, CDC42EP2, GATA2, SH3BP5L, TMEM47, LMTK2, LBH, CSRNP2, KLF3, RCOR1, GIT1, MEN1, SEPTIN2, RCC1, ZCCHC3, MACF1, KLHL3, IRF2BP1, EDEM3, ING5, NINJ1, ARNT, BRWD1, ADGRL1,
NDUFA10, FAM117B, COPZ1, GOLGA1, RPS23, RAB11B, CBX6, STXBP1, KIRREL1, SH3BP4, PTPRN, GTF2H3, AGPAT3, MLF2, ELOVL2, SFXN5, NR3C1, FHIP2A, GRB10, KLHL15, THBS1, PDLIM1, EGFL7, SP9, DOCK6,
HNRNPD, FBLIM1, ESYT1, IGKC, CMTM4, SUN2, HDLBP, DNAJC8, WNT10B, IFNLR1, MKLN1, PCBP4, DNAJB1, BICRA, TGM2, MRPS34, MAVS, PPP4R3A, ZNF609, TXNDC16, PTCH1, CEP97, TBC1D5, CEBPG, SMAD3,
STX16, SENP2, RBM8A, CALM1, ABCE1, REEP5, LIMK1, AHNAK2, SMG1, ALPK3, SPP1, ANK2, EXOC7, DRG2, HPS5, ZNF516, NUS1, WWC3, AKAP13, TIMP2, TRAPPC3, RARG, SCAF11, OXSR1, RUFY2,
AMMECR1, STAT6, NR6A1, UQCRB, RAB28, BSG, SLC29A3, XRCC5, NHLRC3, KIF3C, SNX12, PRKAA1, DDB1, TCF3, LCMT1, ZBTB20, LONRF2, BCL2L2-PABPN1, UBQLN4, MYLIP, BCL7A, CRKL, ATG2A, PRRX1, ESYT2,
UFL1, PELP1, PCDHGB1, DIP2A, SYT11, HYAL2, PIK3C2A, YWHAH, QSOX1, PRPF3, ATP9A, BLTP3A, ARHGAP19, TPRG1L, PLAGL2, UBQLN2, PGRMC2, TMEM65, PCDHGA5, KCTD15, PIK3R2, LRRC8A, EIF2AK1, DOCK5, NUMB,
SDC4, APBA2, PPP2R5D, MED13L, RANBP10, HCFC1, C20orf96, UBE2W, ABL1, SLC22A23, PPP1R9B, BCL2L11, MED16, PDGFB, LRRC14, LUZP1, ORMDL3, CDCA8, CMTR1, CEMIP, NOC2L, GDA, MYOF, SCAMP4, ADAMTS4,
NRBP1, PIGQ, EPHB3, ARL4C, ZNF566, AC022384.1, TAF12, SLC25A17, FKBP1A, ZFP36L2, SMIM29, TRIR, EMP3, SUMO3, CD276, SEC16A, MAPRE1, KANK2, KIAA0319L, SMG6, LAD1, AL591806.2, ENO1, VCP, SNU13,
GNA11, PCDHGA4, NTSR1, ITCH, ATP6V0D1, ACTR2, GPR107, TNFRSF21, SLC18B1, TCF4, VCF1, HDAC7, TNFSF4, ABHD2, LRSAM1, EMP1, EGLN3, FAM234B, ASTN1, POLE3, C8orf82, AHDC1, IFFO2, CARM1, PRKAA2,
TP53I11, APEX2, SNX19, ZNFX1, PPP2R3A, DGCR2, AEN, RGP1, PROM2, APBB1, TGOLN2, ZNF827, ERMP1, RMDN3, MTMR14, ARCN1, ALYREF, HAPSTR1, METTL13, YWHAQ, GNAI2, ERGIC1, MARK2, SPIRE1, MAST3,
DOHH, DGKI, BST2, MSC, HOXB8, WNT5A, IPO8, GATA4, NACC2, E2F3, S100A1, ELOVL6, PEX11B, IGBP1, SLC25A44, MTG2, NAV2, RAB5B, CTCF, ATP13A3, ATP6V1B2, ALDOC, MLXIP, CRIP2, PPARD,
SIRPA, CDYL2, ACTB, S100A16, CD59, PLCD3, LPP, TNFAIP1, FAM53C, LEMD2, BEND4, RFX4, TMEM237, AC026954.2, PLA2G12A, RSBN1, CASTOR1, COPS7B, FBXO31, WBP1L, PCDHGA10, CRY2, CCNYL1, HIF1AN, MAPK3,
WSB2, SYNPO2L, CDC25B, RNF217, ANO7, ARL6IP1, GLYR1, PAFAH1B3, SZRD1, DMAC2L, BMP1, IGF2, GTF2E1, GNPDA1, FBN2, KIF11, TUBB4A, PPP6R1, TEF, NCSTN, DAAM2, CLN6, TPP1, PLXNA1, TPD52L2,
IGFBP5, ARIH1, NDST1, POLR2E, GRSF1, ATRAID, TBC1D13, VSTM2L, GNA13, PHF23, VCL, SCAMP5, ALDH9A1, UNC5B, PPM1A, ZC3H12C, PCDHGA1, TMEM248, FGFR1, CAMSAP1, NKIRAS2, ALG3, LETM1, GALNT7, SOD3,
MYRF, NCAPD2, GABARAPL1, PTPN1, ZNRF3, ZC3HAV1, BSN, SPPL2B, ATP6V1F, ZBTB21, ZNF385A, IL2RG, SLC9A1, ARFGAP1, ISL2, CTNND1, CCAR2, CHST1, SHROOM4, EIF2S1, ADNP2, CALR, HES7, Z84488.1, TBC1D10B,
ADCY9, PFDN1, SCN8A, EIF2S3, OAS2, BBS10, SS18, RASSF2, ZSWIM1, UBTF, MAP3K9, AKT2, PYGO2, THBD, PGP, BAZ1B, PEA15, PRKAB2, TMED5, RAB1B, MRPS27, SLC25A25, NECTIN2, MXI1, SNPH,
DLC1, EMP2, BTF3L4, RXRA, PAWR, PPP4R3B, ZNF507, DDA1, FBXO7, CZIB, MPZL1, TRRAP, PCDHGA11, TIMP1, BIRC3, DLG3, TLE3, PTK2, CES2, PGAM1, PSMG3, AUP1, STX1B, GNS, PTBP1,
TTC33, LAMTOR1, TNRC6B, BGN, KLC2, SLC41A1, NAA50, MKNK2, BCL2L13, ABCC5, TFG, CMTM7, MKS1, OS9, DGKQ, APH1A, EFNB2, TNFAIP3, FAM117A, TMEM184B, VAT1, GIPC1, BCL2L1, TIRAP, FBXO45,
MYH9, FKBP8, OGT, HOXC8, ABCD1, SCAP, TSPAN14, TRIM28, RAPGEF1, SEPTIN10, MRTFA, NR1H2, DIXDC1, TIPARP, XPO5, MPC1, DMWD, SVIP, TANGO2, TECPR2, TMEM97, TXLNA, SLC25A23, SLC25A22, CENPB,
TNFRSF10B, ORAI1, MAP4, FBXO10, KIF1B, CNOT6L, RBM38, FTO, TACC1, TSLIG3B, UBA2, TMCC2, XPNPEP3, CYP26B1, SLC2A3, CHST3, AK2, DESI1, B4GALT6, EIF1, ADIPOR1, ZNF512, FAM217B, LIN52, BAHD1,
ANXA5, MTA2, LNPK, KCTD20, IRF2BPL, NXF1, NIPAL2, CIC, CD34, VKORC1L1, CD151, SPTBN1, UBXN7, XRCC3, ARF1, RNF121, MCM4, PPM1G, PRPF38B, SIK1, NSG2, DNAJB11, PCDHGA8, L1CAM, PROX1,
PGAM5, WDR82, KCNC4, SLC12A9, FKBP10, ATXN1L, HK1, MYSM1, ZBTB7A, LNPEP, STAT5B, AC009879.3, ESRP2, SPPL3, ADAR, RALY, NUFIP2, POMT2, TBX3, TICRR, UAP1L1, PLPBP, SOX11, PCDHGA9, CXCL16,
N4BP3, HERC3, GRK2, HNF4A, PCDHGA7, SRCAP, SRRM2, ANKRD40, TNFRSF10D, PPIL2, SMARCC2, SYDE1, SEPTIN11, MRFAP1, TOB2, JPH4, LAMC1, SPRYD4, OTUB1, PIGS, DNA2, ATP6V0E2, LMBR1L, C5orf24, MTMR3,
EML1, SPEN, ITPR3, DICER1, PIP4P1, KCTD7, SNAP23, PHLDA1, ARID1B, CHD8, CSRP1, SKI, NRSN2, STOM, GIGYF1, ZXDB, PCSK9, SNAPC3, DDX19A, AGPS, RNF185, H6PD, TRIB1, RBBP5, IDH1,
ITGA6, HOXB9, DBNL, LIFR, GIMAP6, CBX5, FKBP1C, GLIS3, EDEM1, ITGA8, MORC4, NLRP1, IKBKE, PABPN1, RBFOX2, STX17, SRF, SLF2, CCNL2, KIAA1217, CCDC9B, PARP14, USP31, MECP2, RBMS1,
LRRC10, SLC29A4, PHB2, MAX, FOXP4, LCLAT1, TMX4, SECISBP2L, BAZ1A, RAP1GAP2, JARID2, SPRYD3, MYCT1, PURB, RGMA, LDLRAD3, EPAS1, PRKCSH, TMEM127, SNX17, CTDSP2, SMPD4, SBNO1, PYCR3, TUBG2,
TLCD3A, HNRNPA2B1, ALAS1, PREPL, DAZAP2, DSE, HOXB7, DYNLRB1, INO80D, POLR1G, GAA, TARBP2, CLOCK, MTPN, STIM1, RNF111, RBM12, KCNG3, ZNF286A, CNNM2, ELOA, PSAP, PCDH1, PCDHGC3, PDE4A,
TET3, C1orf198, MADD, TRPS1, FLT4, CIAO1, ZFP36L1, ELMO2, FTL, RHOB, FSCN1, AC137834.1, ATXN7L3, IRF1, DAB1, FAM234A, MUL1, PEX19, RBPJ, CYB561D1, TGIF2-RAB5IF, TMED8, PPIA, FRK, TRIM14,
ENSA, SSH1, N4BP2L2, EPB41L4B, NACC1, SNX1, PTGFRN, MIDEAS, TBL1X, ADNP, OTX1, TENT5A, REEP4, SNRNP40, PCDHGA12, DIDO1, WDR1, SERPING1, ATF7IP, HIPK1, CERCAM, SETD5, NRBP2, WEE1, FAM133B,
PIP5K1C, AGFG2, ZBTB37, PCDHGB4, PIN1, RBPMS2, NHLRC2, SMOC1, ITPRIP, AC106886.5, TMEM43, SP2, DPYSL2, ZNF185, COL4A2, JMJD4, DENND5A, NYNRIN, DCAF11, TOMM70, URM1, CALM3, FUT1, SRSF1, ATXN2,
NR4A2, STRAP, SNCG, EMC10, CS, PTPRJ, BTG2, NAA30, DLG2, TBC1D9B, UNG, COL18A1, UHMK1, CAMKK2, PLPP6, STK24, LBR, EGR1, FMNL3, ATF7, CRIPT, PPM1F, COASY, EZR, ZNF831,
MEA1, TMBIM6, PDGFA, ITGB5, PNMA8B, SHB, HERC1, RNF220, THAP3, AC126283.1, GINS3, SERPINE1, CUL1, PPP2R5A, KCTD12, SNX11, CAMK2N1, CALB2, HSPG2, VGLL3, WDR47, EPB41L3, CIPC, UBAC2, CEBPA,
PCDHGB3, SEC24A, PPP5C, ONECUT2, KIF1A, RNF41, TMEM167B, NFIX, AL713999.1, UBE2D3, ITM2C, IPPK, NPNT, GTF2A1, DIP2B, KIF5B, MTUS1, CA12, BTBD7, GFPT1, UBE3C, WBP2, FBLN1, MCCC2, AL358472.7,
PALM, SERTAD3, ADGRF5, RRP15, VPS4B, CTAG2, NFAT5, DVL3, PAK3, SEL1L, RAB3B, OGG1, MYO18A, SLCO2A1, IMPDH1, CHKB, VASP, CDC27, GLS, ERC1, STAU1, SAT2, SLC2A4, TMEM9B, ADO,
ABL2, LRP12, TMEM98, CLUH, RHOU, COTL1, PPP2CA, CELSR2, PEX14, FSTL1, EYA3, MMP15, BBS1, KLHL22, ZNF362, STX3, HIGD1A, PDLIM5, LRRC58, USP22, ZBTB40, MARK3, PDE7A, NDUFS1, AP002748.5,
SMG5, EPHA2, GRWD1, CD109, DCTN4, CACNG7, PODXL2, KIF3B, SLC22A17, ASPA, NOTCH3, WDR83OS, PIP4K2A, MAGI1, KCNH8, DUSP7, MED29, MED22, TP53, STK40, PUM1, NOL12, ERGIC3, JMJD8, HIPK2,
LRFN4, GUCY2D, SPTLC2, AC010422.8, WNK1, INPPL1, ZNF319, JCAD, ZNF22, MAU2, DNAJA2, MED13, ARHGEF2, TMEM203, ACTR1B, RGS11, BLOC1S3, LASP1, GTPBP1, MON1B, AP5S1, SMARCA2, PSMD11, PMM2, JAM3,
FRS2, FLOT2, CSDC2, NOLC1, PXN, AAAS, UBE2Z, KCNQ4, CDK2AP1, PLEKHJ1, GNL3L, DCAF7, IRS2, SMC4, WDR4, KLHL21, PCDHGA2, CACNA1C, ABLIM3, RAB11FIP1, EEF2K, ZNF689, POU2F1, CLIP1, THRA,
DCTN5, EPN1, S100A10, UBE2V1, MRPL19, SMG9, ARHGAP29, NOL4L, RPRD1A, RUBCN, KLF6, SLC27A1, TAL1, AP001931.2, OCRL, MYH10, SIRT2, NECTIN1, RCN3, MAML3, POM121, TSPAN9, CTXN1, SFMBT2, ZBTB7B,
UBE2A, STX1A, CNTNAP1, EHD2, CHMP1A, RPH3A, OAF, IL2RB, MYPOP, TUBB3, CALCOCO1, HGSNAT, ANKRD13B, WASL, STAC, SLC35A2, RBCK1, KDELR2, OLFML2A, TNKS2, CTSC, SLC7A1, THY1, MEF2D, PCDHGB5,
REPIN1, SEPTIN9, CENPX, TP53INP2, RNASEK, TMEM259, POGK, COQ8A, YWHAZ, PVR, GLE1, NME1, RASL10B, TBC1D2B, CDK14, POLDIP3, RABL2B, MYO1C, PPARA, PLPP3, GABARAP, CNOT6, ERBB3, NPTX1, ENAH,
TOP2A, PMEPA1, SLC2A14, ITGB3, SAMD4A, NPM3, ETF1, SNED1, FGD1, SHISA5, PAFAH1B1, MED23, USP36, CMIP, C22orf39, SLC35D4, DCAF5, FRMD8, SMAP2, LITAF, UBL4A, NHERF1, AC120057.2, FXR2, LARP4B,
KHNYN, SAMD4B, H2AZ2, IL6ST, DHCR24, VPS37C, ATP11A, HMGXB4, PGAP4, SPSB1, HNRNPU, RNH1, ATG4D, CCND3, IKZF4, CDK2AP2, PTPA, RGS1, AFF4, CSNK1G1, TRAF7, P2RY11, FGF2, AP000781.2, PROSER3,
GTF3C1, EFNB1, AC073508.2, ARRDC1, LARP1, ARL10, NKD1, EXTL3, LSAMP, QKI, RAB3D, ULK3, UBE2N, TTPAL, AXL, CCDC6, RDX, F11R, RTN4, DHX15, JAGN1, POM121C, LCP1, RAB14, VAMP2,
CSNK1G2, ZER1, SLC9A8, DNMT3A, CENPQ, GPRIN1, DLST, VEZF1, ULK1, HIC1, TMEM80, NFYC, SAMD10, PI4KB, SMURF1, ERG28, THEM6, GPRC5A, ELK1, KIFC2, RPRD2, TUBA1B, B4GALT2, STC1, CDC42BPA,
ADIPOR2, UBE4A, ZNF445, GGA3, RAB8B, SLC25A10, CEBPB, CLCN6, SLC67A2, PLEKHM2, CALU, HEPACAM, SYNGR3, VXN, TMEM200B, EXT2, TXLNG, PHACTR4, ZNF70, KLK4, RBM4, DUSP6, MIER2, HECTD4, CRCP,
FLCN, AP1S2, KIAA0513, SLC11A2, NDRG1, COL5A1, IRF4, AC004997.1, SHC1, FKBP9, ATP6V0B, MICAL2, KAT6A, API5, SLC25A24, ACTR1A, ADAMTS12, JCHAIN, PRKAB1, RNF38, CCDC86, SCAF1, ARVCF, HSPB8, C19orf47,
PPP4R1, DYNLL2, GJB1, NRAS, AMER1, CAPRIN1, IP6K1, KDM5A, TRIM5, HOXC10, EPB41L1, PDXK, THAP6, CFL1, CERS2, BCDIN3D, CAVIN3, KDR, RAB3GAP1
